Organism: Dictyostelium discoideum
Source: Gene Ontology annotations
Aspect: cellular component
Evidence codes: IEA electronic annotation

Genes annotated directly (1):
- DDB_G0270558 (hypothetical protein): part of, IEA

GO term: fatty acid synthase complex
A multienzyme complex that catalyses the synthesis of fatty acids from acetyl CoA.
Identifier: GO:0005835
Synonyms: cytosolic FAS complex; cytosolic fatty acid synthase complex; cytosolic type I FAS complex; cytosolic type I fatty acid synthase complex; FAS complex; fatty acid synthetase complex
Parent terms: is a intracellular protein-containing complex; is a catalytic complex
